Disease: Stomach Neoplasms
Species: Rattus norvegicus
Database: Rat Genome Database disease ontology annotations
Description: Tumors or cancer of the STOMACH.
Identifier: DOID:9000217
Synonyms: gastric neoplasm; gastric neoplasms; neoplasm of stomach; stomach neoplasm
Parent terms: is a stomach disease; is a Gastrointestinal Neoplasms
Child terms with annotated genes: stomach cancer (6372); Gastric Polyposis (4); Gastro-Enteropancreatic Neuroendocrine Tumor (19); Carney Triad (3)
Further genes annotated only to more specific terms: 6240
Evidence codes: IEP expression pattern; ISO sequence orthology

Genes annotated directly (299):
- Ace (angiotensin I converting enzyme): ISO from CTD PMID:18059164
- Spp1: ISO PMID:15735673
- Atm (ATM serine/threonine kinase): ISO from ClinVar PMID:11606401; ISO from CTD PMID:26098866
- Mark1: ISO from CTD PMID:16367923
- Apex1: ISO from CTD PMID:21364753
- Rad23a (RAD23 nucleotide excision repair protein A): ISO from CTD PMID:21364753
- Mutyh: ISO from CTD; ISO from ClinVar PMID:17207658
- Fsd1: ISO from CTD PMID:16367923
- Igfbp7: ISO from CTD PMID:16367923
- Wif1: ISO from CTD PMID:16367923
- Hmox1 (heme oxygenase 1): ISO from CTD PMID:14647439
- Pycard: ISO from CTD PMID:16367923
- Hras: ISO from CTD PMID:11397402
- Prkaa1: ISO from CTD PMID:26098866
- Cdkn2a (cyclin-dependent kinase inhibitor 2A): ISO from CTD PMID:16367923
- Fat4 (FAT atypical cadherin 4): ISO from CTD PMID:22484628
- Blvrb: ISO from CTD PMID:19424620
- Gadd45a: ISO from CTD PMID:15837757
- Suclg1: ISO from CTD PMID:21364753
- Tbx3: ISO from CTD PMID:16367923
- Akr1c3: ISO from CTD PMID:19424620
- Sox9: ISO from CTD PMID:36914835
- Rasal2: ISO from CTD PMID:34826200
- Fads1: ISO from CTD PMID:16367923
- Erbb2: ISO from CTD PMID:15640503
- Actc1: ISO from CTD PMID:19424620
- Gmpr2: ISO from CTD PMID:15378696
- Acad8: ISO from CTD PMID:21364753
- Fst: ISO from CTD PMID:16367923
- Id4: ISO from CTD PMID:16367923
- Cdh1: ISO from CTD PMID:10072428; ISO from ClinVar PMID:12216071; ISO from ClinVar PMID:23435907
- Tuba1c: ISO from CTD PMID:19424620
- Cldn3: ISO from CTD PMID:16367923
- Cdkn1a: IEP PMID:23890812; ISO from CTD PMID:14647439
- Pigr (polymeric immunoglobulin receptor): ISO from CTD PMID:36914835
- Spz1 (spermatogenic leucine zipper 1): ISO from CTD PMID:16367923
- Notch2: ISO from CTD PMID:30670679
- Polr1h: ISO from CTD PMID:16609701
- Slc16a3: ISO from CTD PMID:27224918
- Eef1a2: ISO from CTD PMID:16367923
- Mtss1: ISO from CTD PMID:16367923
- Brca2: ISO from ClinVar PMID:11802209
- Taf15: ISO from CTD PMID:21364753
- Txnip: ISO from CTD PMID:35246762
- Des: ISO from CTD PMID:19424620
- Cdx2: ISO from CTD PMID:35674868
- Mrps11: ISO from CTD PMID:21364753
- Chd4: ISO from CTD PMID:35362730
- Cdkn1b: ISO from CTD PMID:15138205
- Ptprg: ISO from CTD PMID:17963294
- Plce1: ISO from CTD PMID:20729852
- Alox5: ISO from CTD PMID:20061081
- Lgals3: ISO from CTD PMID:21750908
- Ranbp10 (RAN binding protein 10): ISO from CTD PMID:21364753
- Pdha1: ISO from CTD PMID:21364753
- Mapk1: ISO from CTD PMID:17003101
- Bnip3: ISO from CTD PMID:16367923
- Eef1a1: ISO from CTD PMID:19424620
- Tfap2c: ISO from CTD PMID:16367923
- Ptgs2: ISO from CTD PMID:10404093
- Mt2: ISO from CTD PMID:14503839
- Ptov1: ISO from CTD PMID:21364753
- Tnf: ISO from CTD PMID:15201584
- Rpl15: ISO from CTD PMID:21364753
- M6pr: ISO from CTD PMID:21364753
- Mdm2: ISO from CTD PMID:31945315
- Mapk3 (mitogen activated protein kinase 3): ISO from CTD PMID:17003101
- Mthfr: ISO from CTD PMID:18505952
- Met: ISO from CTD PMID:22042947
- Itga8: ISO from CTD PMID:17786296
- Msx1: ISO from CTD PMID:16367923
- Serpina1: ISO from CTD PMID:15378696
- Dpagt1: ISO from CTD PMID:21364753
- Cct7: ISO from CTD PMID:21364753
- Mrps18b: ISO from CTD PMID:21364753
- Cnpy2: ISO from CTD PMID:21364753
- Nbas (NBAS subunit of NRZ tethering complex): ISO from CTD PMID:21364753
- Ctsl: ISO from CTD PMID:16367923
- Tpm3 (tropomyosin 3): ISO from CTD PMID:15378696
- Bmp7: ISO from CTD PMID:16367923
- Cdkn2d: ISO from CTD PMID:16367923
- Mapk8: ISO from CTD PMID:18593901
- Aldob: ISO from CTD PMID:19424620
- Anxa5: ISO from CTD PMID:16367923
- Cpsf1: ISO from CTD PMID:21364753
- Apoa1: ISO from CTD PMID:15378696
- Fgfr2: ISO from ClinVar PMID:10394936; ISO PMID:11325814; ISO from CTD PMID:21173787
- Kiss1: ISO from CTD PMID:16367923
- Rxrb: ISO from CTD PMID:21364753
- Fbp1: ISO from CTD PMID:22039417
- Myd88: ameliorates, ISO PMID:26888865
- Urm1: ISO from CTD PMID:21364753
- Trap1: ISO from CTD PMID:21364753
- Muc1: ISO from CTD PMID:26098866
- Fgd5: ISO from CTD PMID:34427968
- Htr1a: ISO from CTD PMID:21447133
- Ctsc: ISO from CTD PMID:21364753
- Rps21-ps1: ISO from CTD PMID:21364753
- Ndufv1: ISO from CTD PMID:21364753
- Casp8: ISO from CTD PMID:17450141
- Ppic: ISO from CTD PMID:16367923
- Rpl13: ISO from CTD PMID:21364753
- Mmp10: ISO from CTD PMID:22285823
- Tymp: ISO from CTD PMID:18652704
- Birc2 (baculoviral IAP repeat-containing 2): ISO from CTD PMID:14647439
- Igfbp3: ISO from CTD PMID:16367923
- Rarb: ISO from CTD PMID:16134180
- Plagl1: ISO from CTD PMID:16367923
- Tnfrsf9: ISO from CTD PMID:25279216
- Aurkb: ISO from CTD PMID:15993841
- Hnf1b: ISO from CTD PMID:39887605
- Slc1a2: ISO from CTD PMID:21471434
- Snx5: ISO from CTD PMID:21364753
- Ebi3: ISO from CTD PMID:16367923
- Sprr2a: ISO from CTD PMID:16367923
- Ndufs1: ISO from CTD PMID:21364753
- Stat3: ISO from CTD PMID:23382965
- Prkab1: ISO from CTD PMID:21364753
- Afp: ISO from CTD PMID:23382965
- Rhoa (ras homolog family member A): ISO from CTD PMID:15448013
- Ca1: ISO from CTD PMID:15378696
- Muc6: ISO from CTD PMID:24816253
- Dpyd: ISO from CTD PMID:15837757
- Rgs2: ISO from CTD PMID:16367923
- Birc5: ISO from CTD PMID:15993841
- Exosc5 (exosome component 5): ISO from CTD PMID:21364753
- Echs1: ISO from CTD PMID:19424620
- Bid: ISO from CTD PMID:15095271
- Wdr46: ISO from CTD PMID:21364753
- Prpf19: ISO from CTD PMID:21364753
- Ing1: ISO from CTD PMID:21364753
- Arid1a: ISO from CTD PMID:22037554
- Ecm1: ISO from CTD PMID:31472228
- Rora (RAR-related orphan receptor A): ISO from CTD PMID:16367923
- Mbd3l2: ISO from CTD PMID:16367923
- Dcbld2: ISO from CTD PMID:18314483
- Dnmt3b: ISO from CTD PMID:21458988
- F2r: ISO from CTD PMID:16367923
- Adrb1: ISO from CTD PMID:17003101
- Gast: ISO from CTD PMID:15492468
- Itga5: ISO from CTD PMID:17786296
- Xrcc1: ISO from CTD PMID:22452940
- Pus1: ISO from CTD PMID:21364753
- Bop1: ISO from CTD PMID:21364753
- Alb: ISO from CTD PMID:19424620
- Abt1: ISO from CTD PMID:21364753
- Rps26: ISO from CTD PMID:21364753
- Pparg (peroxisome proliferator-activated receptor gamma): ISO from CTD PMID:15492468
- Smad4: ISO from CTD PMID:21105199
- Gstp1: ISO from CTD PMID:21133646
- Prdx5: ISO from CTD PMID:19424620
- Cln3: ISO from CTD PMID:21364753
- Ptprf: ISO from CTD PMID:21364753
- Il6r: ISO from CTD PMID:16367923
- Umps: ISO from CTD PMID:16912530
- Bcl2l1: ISO from CTD PMID:26401016
- Cd274: ISO from CTD PMID:16530813
- Tp53: ISO PMID:16778087; ISO from CTD PMID:22484628
- Jun: ISO from CTD PMID:17355264
- Hikeshi: ISO from CTD PMID:21364753
- Agtr2: ISO from CTD PMID:18059164
- Plpp1: ISO from CTD PMID:21364753
- Pax6: ISO from CTD PMID:16367923
- Rpl18: ISO from CTD PMID:21364753
- Prnp: ISO from CTD PMID:17387271
- Adrb2: ISO from CTD PMID:17003101
- Klk10: ISO from CTD PMID:17182177
- Kmt2c: ISO from CTD PMID:22484628
- Ubxn1: ISO from CTD PMID:21364753
- Idh3b: ISO from CTD PMID:21364753
- Hspb1: ISO from CTD PMID:19424620
- Grem1: ISO from CTD PMID:16367923
- Mlf1: ISO from CTD PMID:16367923
- Ddb1: ISO from CTD PMID:21364753
- Kras: ISO from CTD PMID:10874023
- Chek2 (checkpoint kinase 2): ISO from CTD PMID:21364753
- Scrn1: ISO from CTD PMID:16367923
- Cdh2: ISO from CTD PMID:16367923
- Hspd1: ISO from CTD PMID:15378696
- Runx3 (RUNX family transcription factor 3): ISO from CTD PMID:16367923
- Rarres1 (retinoic acid receptor responder 1): ISO from CTD PMID:16134180
- Phb1 (prohibitin 1): ISO from CTD PMID:15378696
- Areg: ISO from CTD PMID:15723263
- Xaf1 (XIAP associated factor 1): ISO from CTD PMID:17087954
- Naxd: ISO from CTD PMID:21364753
- Ccnd1: ISO from CTD PMID:21628965
- Irs2: ISO from CTD PMID:16367923
- Ca2: ISO from CTD PMID:15378696
- Ppia: ISO from CTD PMID:19424620
- Fcgbp: ISO from CTD PMID:16367923
- Selenbp1: ISO from CTD PMID:15378696
- Prep: ISO from CTD PMID:21364753
- Ercc1: ISO from CTD PMID:21133646
- Rps15: ISO from CTD PMID:21364753
- Irf1: ISO from CTD
- Filip1: ISO from CTD PMID:16367923
- Thbd: ISO from CTD PMID:16367923
- Dlc1: ISO from CTD PMID:26401016
- Hspa8 (heat shock protein family A (Hsp70) member 8): ISO from CTD PMID:15378696
- Gkn1: ISO from CTD PMID:15378696
- Psca: ISO from CTD PMID:18488030
- Clcn3: ISO from CTD PMID:21364753
- Tmem63a: ISO from CTD PMID:21364753
- Polr3k: ISO from CTD PMID:21364753
- Kiss1r: ISO from CTD PMID:16367923
- Aldh7a1: ISO from CTD PMID:21364753
- Cdk4: ISO from CTD PMID:21628965
- Il1b: ISO from CTD PMID:15492468
- Rnf43: ISO from CTD PMID:24816253
- Nop56: ISO from CTD PMID:21364753
- Gatad2a: ISO from CTD PMID:35362730
- Serpinb2: ISO from CTD PMID:16367923
- Nos3: ISO from CTD PMID:16367923
- Cst7: ISO from CTD PMID:16367923
- Ephx3: ISO from CTD PMID:16367923
- Fgg: ISO from CTD PMID:19424620
- Mir301b: ISO from CTD PMID:35246762
- Sod2: ISO from CTD PMID:10853026
- Ercc2: ISO from CTD PMID:17009404
- Arhgap5: ISO from CTD PMID:36914835
- Cebpb: ISO from CTD PMID:34973135
- Aldh1a3 (aldehyde dehydrogenase 1 family, member A3): ISO from CTD PMID:16367923
- Il1rn: ISO from CTD
- Reg1a: ISO from CTD PMID:15940630
- Rps6 (ribosomal protein S6): ISO from CTD PMID:21364753
- Tgfa: ISO from CTD PMID:15723263
- Mx1: ISO from CTD PMID:16367923
- Rbp4: ISO from CTD PMID:16367923
- Ahr: ISO from CTD PMID:12107286
- Npm1: ISO from CTD PMID:10619186
- Hoxa2: ISO from CTD PMID:17786296
- Wwox: ISO from CTD PMID:17575124
- Rrp9: ISO from CTD PMID:21364753
- Timp3: ISO from CTD PMID:16367923
- Krt20: ISO from CTD PMID:15378696
- Fyn: ISO from CTD PMID:16367923
- Andpro: ISO from CTD PMID:19463800
- Icam2: ISO from CTD PMID:16367923
- Ppp2r1a: ISO from CTD PMID:21364753
- Snai1: ISO from CTD PMID:16367923
- Apc (APC regulator of WNT signaling pathway): ISO from CTD; ISO from ClinVar PMID:10083733; ISO from ClinVar PMID:15459959
- Hdac3: ISO from CTD PMID:34973135
- Cops7a: ISO from CTD PMID:21364753
- Kmt2a: ISO from CTD PMID:22484628
- Arl6ip5: ISO from CTD PMID:22452940
- Gli3: ISO from CTD PMID:24816253
- Krt8: ISO from CTD PMID:15378696
- Snrpb: ISO from CTD PMID:21364753
- Cav1: ISO from CTD PMID:16367923
- Myc: ISO from CTD PMID:17171786
- Mrpl13: ISO from CTD PMID:21364753
- Hrh4: ISO from CTD PMID:22363581
- Mia: ISO from CTD PMID:16367923
- Ctnna2: ISO from CTD PMID:24816253
- Serbp1: ISO from CTD PMID:21364753
- Bdnf: ISO from CTD PMID:16367923
- Tnfsf9: ISO from CTD PMID:16367923
- Nt5e: ISO from CTD PMID:16367923
- Sympk (symplekin scaffold protein): ISO from CTD PMID:21364753
- Reg4: ISO from CTD PMID:17237819
- Pik3ca: ISO from ClinVar PMID:17376864; ISO from CTD PMID:22484628
- Dnmt1: ISO from CTD PMID:17571247
- Egfr: ISO from CTD PMID:15723263
- Arfgap2: ISO from CTD PMID:21364753
- Cd44: ISO from CTD PMID:21471434
- Klf6: ISO from CTD
- Msln: ISO from CTD PMID:22644300
- Il6: ISO from CTD PMID:23593346
- Atp6v0d2: ISO from CTD PMID:25279216
- Xrcc3: ISO from CTD PMID:21347786
- Plin2: ISO from CTD PMID:16367923
- Eno1: ISO from CTD PMID:15378696
- Lrrc3b: ISO from CTD PMID:18757430
- Prkcb: ISO from CTD PMID:17003101
- Sptbn1: ISO PMID:16650383
- Bap1: ISO from CTD PMID:25231345
- Ptpa: ISO from CTD PMID:21364753
- Fam168a: ISO from CTD PMID:21364753
- Pgam1: ISO from CTD PMID:15378696
- Mmp7: ISO from CTD PMID:25847246
- Rps19: ISO from CTD PMID:21364753
- Twist1: ISO from CTD PMID:19806464
- Ckb: ISO from CTD PMID:15378696
- Chfr: ISO from CTD PMID:16367923
- Serpine1: ISO from CTD PMID:16367923
- Ndufa2: ISO from CTD PMID:21364753
- Srebf2: ISO from CTD PMID:21364753
- Hbegf: ISO from CTD PMID:15723263
- Fhit: ISO from CTD PMID:12958204
- Bmp2: ISO from CTD PMID:16314833
- Rbp1: ISO from CTD PMID:16134180
- Plau: ISO from CTD PMID:16367923
- Rela: ISO from CTD PMID:34973135
- Hnrnpl (heterogeneous nuclear ribonucleoprotein L): ISO from CTD PMID:21364753
- Zbtb20: ISO from CTD PMID:22037551
- Tyms: ISO from CTD PMID:15837757
- Pa2g4: ISO from CTD PMID:21364753
- Zfp120: ISO from CTD PMID:16367923
- Zfp593: ISO from CTD PMID:21364753
